# NONHSAG000743

Organism: Homo sapiens
Source: miEAA, NPInter mature

microRNAs (14):
- hsa-miR-145-3p
- hsa-miR-149-3p
- hsa-miR-185-3p
- hsa-miR-18a-3p
- hsa-miR-18b-5p
- hsa-miR-196b-3p
- hsa-miR-199a-5p
- hsa-miR-199b-5p
- hsa-miR-296-3p
- hsa-miR-3064-3p
- hsa-miR-4306
- hsa-miR-4644
- hsa-miR-5195-3p
- hsa-miR-6504-3p
